# deoxyribonucleoside triphosphate metabolic process

Organism: Rattus norvegicus
Source: Gene Ontology annotations
Aspect: biological process
Evidence codes: ISO sequence orthology

The chemical reactions and pathways involving a deoxyribonucleoside triphosphate, a compound consisting of a nucleobase linked to a deoxyribose sugar esterified with triphosphate on the sugar.

Genes annotated directly (1):
- Rrm2b (ribonucleotide reductase regulatory TP53 inducible subunit M2B): acts upstream of or within, ISO

Further genes annotated to more specific terms (19):
Ada Adk Ak2 Ak3 Cdadc1 Cmpk2 Dctpp1 Dguok Dtymk Dut Guk1 Itpa Nme3 Nudt15 Nudt16 Oga Samhd1 Tbpl1 Tyms

Identifier: GO:0009200
Synonyms: deoxyribonucleoside triphosphate metabolism
Parent terms: is a 2'-deoxyribonucleotide metabolic process
Child terms with annotated genes: deoxyribonucleoside triphosphate biosynthetic process (7); deoxyribonucleoside triphosphate catabolic process (7); dATP metabolic process (7); dCTP metabolic process (1); dGTP metabolic process (3); dTTP metabolic process (5); dUTP metabolic process (2)
